Organism: Rattus norvegicus
Source: Gene Ontology annotations
Aspect: biological process
Evidence codes: IBA biological aspect of ancestor; IEA electronic annotation; ISO sequence orthology; ISS sequence or structural similarity

Genes annotated directly (5):
- Gata2 (GATA binding protein 2): acts upstream of or within, ISO
- Rcor1 (REST corepressor 1): involved in, IEA; ISO
- Pithd1 (PITH domain containing 1): involved in, IBA; IEA; ISO
- Mturn (maturin, neural progenitor differentiation regulator homolog): involved in, ISS; IBA; ISO
- Thpol1 (thrombopoietin like 1): involved in, ISS; ISO

Genes annotated directly: involved in, ISO (8):
Faxdc2, Hmgb2, Hmgb2l1, Hmgb2l2, Kdm1a, Rab7b, Scin, Tesc

GO term: positive regulation of megakaryocyte differentiation
Any process that activates or increases the frequency, rate or extent of megakaryocyte differentiation.
Identifier: GO:0045654
Synonyms: up regulation of megakaryocyte differentiation; up-regulation of megakaryocyte differentiation; upregulation of megakaryocyte differentiation
Parent terms: is a positive regulation of myeloid cell differentiation; is a regulation of megakaryocyte differentiation
Regulates: positively regulates megakaryocyte differentiation
